# positive regulation of pseudohyphal growth (GO:2000222)

Organism: Saccharomyces cerevisiae
Source: YeastEnrichr library GO Biological Process 2018
Set type: genes annotated to a Gene Ontology biological process

Genes (11):
- ASH1 (DNA-binding transcription repressor ASH1)
- CDC42 (Rho family GTPase CDC42)
- GAL83 (Gal83p)
- MSN1 (Msn1p)
- MSS11 (Mss11p)
- PHD1 (Phd1p)
- RAS2 (Ras family GTPase RAS2)
- SIP1 (Sip1p)
- SIP2 (Sip2p)
- SNF1 (AMP-activated serine/threonine-protein kinase catalytic subunit SNF1)
- TEC1 (Tec1p)
